microRNA set: mir-187
Organism: Rattus norvegicus
Source: miEAA, miRBase Family precursor

microRNAs (1):
rno-mir-187
